EPHA4 (EPH receptor A4)
Homo sapiens, KEA3, ARCHS4.coexp library

Content: genes co-expressed with the kinase across public RNA-seq samples

Co-expressed genes (300):
STXBP5L, IDS, ARNT2, ELMOD1, APBB1, WASF1, KIF1B, TENM4, MYO5A, KCTD16, SNAP25, MPPED1, CLCN4, PAK5, PHF24, GRIA2, KCNB1, WNK3, CADM3, ADCY1, NRXN1, OXR1, VSNL1, SLC1A2, FAM131B,
KCNQ2, BSN, CNKSR2, POU3F3, GABRA1, GRIN2A, AUTS2, SPARCL1, SPTAN1, TAGLN3, FEZF1, SYT1, SMG8, TCF4, CHL1, ACSL6, PLCH1, DNM1, MAGI2, GUCY1A2, ZFHX4, SLC8A2, CORO2B, SRGAP3, TMEM151B,
SYN2, JPH4, DGKI, RNF112, ATP9A, SLC8A1, CAP2, RUFY3, MAPK10, MICU3, SCN8A, CKB, PPFIA2, OLFM3, TUBA1A, LSAMP, PREPL, RBFOX1, SHC3, OPCML, CNTNAP2, SCAMP5, RGS7BP, PEX5L, PACSIN1,
CAMK2A, NAPB, RIMS1, TUB, ATP1A3, PAK3, PNMA8A, CACNB4, KIDINS220, EFR3B, PPP2R2C, CADM2, MAP1A, EPHA6, KIF21A, PNMA8B, SCN3B, PAFAH1B1, KIF5C, APC, RTN1, HECW1, FAXC, SV2A, KALRN,
RBFOX2, LIX1, MYT1L, SV2B, SLC17A7, SCN2A, NELL2, DLGAP1, CHD7, EFNB2, NSF, SCN2B, GABRG2, MAGI1, STOX2, GNAO1, PGAP1, ANKS1B, GRIN2B, ADAM11, KCNA2, SYT11, ARHGEF9, STXBP1, ABAT,
SEPTIN3, PRRT2, CLIP3, DPYSL2, GABRA4, RIMS3, CTNNA2, CSRNP3, ENAH, RAPGEF4, HCN1, CALM1, ATP2B2, CAMSAP2, AMPH, NRXN3, ADD2, KDM5B, AKAP6, NSG2, ZNF521, NMNAT2, KCNT2, TTC3, PLPPR4,
CDH2, AKT3, ARHGAP32, NRCAM, FRMPD4, ZNF608, CDK5R1, SOX11, SNAP91, MRTFB, GABBR2, GSTA4, ASTN1, ADGRL2, KCNV1, TMEM256P2, PJA2, MPDZ, GREB1L, ST8SIA3, WDR17, OLFM1, PPP2R2B, MTND4P15, FOXG1,
NBEA, ZNF365, ADAM23, PPP1R9A, RPH3A, LRCH2, ADGRL3, RAB3C, JAKMIP2, BRSK1, TRIM2, STX1B, RAPGEF5, TMSB15A, SALL1, DLG2, KCNS2, SYP, PLCB1, SLC6A17, PHYHIP, KIAA1549L, PTPRD, GDAP1, ATL1,
RUNDC3A, ZBTB18, UNC80, KIF3C, GABBR1, NTRK3, FAT3, MAPT, LRRC49, ATCAY, IL17RD, DIRAS2, LRRC7, MAP1B, WDR47, FBXW7, PIANP, KIF1A, CAMKV, RAB6B, FZD3, NAP1L2, SLC4A10, ADAM22, ENC1,
ATP2B3, CREG2, LONRF2, FAIM2, ZNF532, SLITRK1, ANK2, FRRS1L, KCNQ3, CTNND2, ADGRB3, GPR158, UNC13A, RAB3A, ERC2, MYEF2, SGIP1, GRM5, WASF3, CHN1, HTR2A, NCAM1, EPHA7, CBX5, SDK2,
KIF5A, SVOP, KCNT1, CLVS2, TTLL7, LRP1B, PCDH19, MAGED4B, CLASP2, KBTBD11, PTBP2, ARHGAP21, TMOD2, DOCK3, SKIDA1, APBA1, PGBD5, ZNF738, DNAJC6, NDRG4, NUAK1, MAP2, PFN2, NTM, GLI3,
PSD3, WSB1, KCNJ9, MTURN, MARCHF6, FIGN, B3GAT1, ABI2, TUBB3, HPCAL4, CAMK2N1, NREP, INPP5F, ATRNL1, DOK6, DCLK1, HSPA12A, FUT9, SULT4A1, PNMA2, KIF3A, TP53BP1, NLGN1, AK5, GRIN1
